Organism: Drosophila melanogaster
Source: Gene Ontology annotations
Aspect: molecular function
Evidence codes: IBA biological aspect of ancestor; IMP mutant phenotype; TAS traceable author statement

Genes annotated directly (2):
- Mkp: enables, IBA
- puc (puckered): enables, IMP PMID:9472024; TAS

GO term: JUN kinase phosphatase activity
Catalysis of the reaction: JUN kinase serine/threonine/tyrosine phosphate + H2O = JUN kinase serine/threonine/tyrosine + phosphate.
Identifier: GO:0008579
Parent terms: is a protein tyrosine/serine/threonine phosphatase activity
